Phenotype: pigment granule
Species: Drosophila melanogaster
Database: FlyBase phenotype annotations (phenotypic class, or the anatomical structure affected)
Description: A small, subcellular membrane-bounded vesicle containing pigment and/or pigment precursor molecules. Pigment granule biogenesis is poorly understood, as pigment granules are derived from multiple sources including the endoplasmic reticulum, coated vesicles, lysosomes, and endosomes.
Identifier: FBbt:00004234
Parent terms: is a cell component
Child terms with annotated genes: photoreceptor cell pigment granule (10); retinal pigment granule (4)

Genes whose perturbation gives this phenotype (7):
- g (garnet): g<3> PMID:9151686; g<53d> PMID:9151686
- lz (lozenge): lz<r1> (cell non-autonomous, somatic clone) PMID:8675007
- bw (brown): bw<1> PMID:4631600
- put (punt): put<135> PMID:8903352; put<10460> PMID:8903352
- Ire1 (Inositol-requiring enzyme-1): Ire1<H890A> (decreased number, somatic clone) PMID:34265355; Ire1<f02170> (decreased number, somatic clone) PMID:34265355
- cnk (connector enhancer of ksr): cnk<sag13L> (somatic clone) PMID:10906455; cnk<sag32-3> (somatic clone) PMID:10906455
- wg (wingless): wg<Gla-1> PMID:9986731; wg<hs.2sev> PMID:9986731

Further genes annotated to more specific terms (13):
- Blos1 (Biogenesis of lysosome-related organelles complex 1, subunit 1)
- ca (claret)
- cm (carmine)
- kar (karmoisin)
- oc (ocelliless)
- or (orange)
- po (pale ocelli)
- Rab32 (Rab32)
- rb (ruby)
- rs (rose)
- rst (roughest)
- v (vermilion)
- w (white)
